Organism: Rattus norvegicus
Source: Gene Ontology annotations
Aspect: biological process
Evidence codes: IMP mutant phenotype; ISO sequence orthology; ISS sequence or structural similarity

Genes annotated directly (4):
- Mppe1 (metallophosphoesterase 1): involved in, ISS
- Pgap1 (post-GPI attachment to proteins inositol deacylase 1): involved in, IMP PMID:14734546
- Pgap2 (post-GPI attachment to proteins 2): involved in, IMP PMID:16407401
- Pgap3 (post-GPI attachment to proteins phospholipase 3): involved in, ISO

GO term: GPI anchor remodelling
Any process leading to the modification of the GPI-anchor after its transfer and attachment to a protein.
Identifier: GO:0120574
Parent terms: is a protein maturation; part of GPI anchored protein biosynthesis
